# peptidoglycan-based cell wall biogenesis

Organism: Escherichia coli K-12
Source: Gene Ontology annotations
Aspect: biological process
Evidence codes: IBA biological aspect of ancestor; IMP mutant phenotype

The chemical reactions and pathways resulting in the formation of the peptidoglycan-based cell wall. An example of this process is found in Escherichia coli.

Genes annotated directly (2):
- envC (murein hydrolase activator EnvC): acts upstream of or within, IMP PMID:23308060
- ynbB (putative CDP-diglyceride synthase): acts upstream of or within, IMP PMID:23308060 | involved in, IBA

Further genes annotated to more specific terms (46):
- alr (alanine racemase 1)
- dacA (D-alanyl-D-alanine carboxypeptidase DacA)
- dacB (peptidoglycan DD-endopeptidase DacB)
- dacC (D-alanyl-D-alanine carboxypeptidase DacC)
- dacD (D-alanyl-D-alanine carboxypeptidase DacD)
- ddlA (D-alanine--D-alanine ligase A)
- ddlB (D-alanine--D-alanine ligase B)
- elyC (envelope biogenesis factor)
- ftsI (peptidoglycan DD-transpeptidase FtsI)
- ftsW (peptidoglycan glycosyltransferase FtsW)
- glmM (phosphoglucosamine mutase)
- glmU (fused N-acetylglucosamine-1-phosphate uridyltransferase and glucosamine-1-phosphate acetyltransferase)
- ispU (ditrans,polycis-undecaprenyl-diphosphate synthase)
- ldtA (L,D-transpeptidase LdtA)
- ldtB (L,D-transpeptidase LdtB)
- ldtC (L,D-transpeptidase LdtC)
- ldtD (L,D-transpeptidase LdtD)
- ldtE (L,D-transpeptidase LdtE)
- lpoA (outer membrane lipoprotein - activator of MrcA activity)
- lpoB (outer membrane lipoprotein - activator of MrcB activity)
- mepA (peptidoglycan DD-endopeptidase/peptidoglycan LD-endopeptidase)
- mipA (MltA-interacting protein)
- mltG (endolytic murein transglycosylase)
- mpl (UDP-N-acetylmuramate--L-alanyl-gamma-D-glutamyl-meso-2,6-diaminoheptanedioate ligase)
- mraY (phospho-N-acetylmuramoyl-pentapeptide-transferase)
- mrcA (peptidoglycan glycosyltransferase/peptidoglycan DD-transpeptidase MrcA)
- mrdA (peptidoglycan DD-transpeptidase MrdA)
- mrdB (peptidoglycan glycosyltransferase MrdB)
- mreB (dynamic cytoskeletal protein MreB)
- mreC (cell shape determining protein MreC)
- mreD (cell shape determining protein MreD)
- mtgA (peptidoglycan glycosyltransferase MtgA)
- murA (UDP-N-acetylglucosamine 1-carboxyvinyltransferase)
- murB (UDP-N-acetylenolpyruvoylglucosamine reductase)
- murC (UDP-N-acetylmuramate--L-alanine ligase)
- murD (UDP-N-acetylmuramoyl-L-alanine--D-glutamate ligase)
- murE (UDP-N-acetylmuramoyl-L-alanyl-D-glutamate--2,6-diaminopimelate ligase)
- murF (UDP-N-acetylmuramoyl-tripeptide--D-alanyl-D-alanine ligase)
- murG (N-acetylglucosaminyl transferase)
- murI (glutamate racemase)
- murJ (lipid II flippase MurJ)
- PBP1Balpha
- pbpC (peptidoglycan glycosyltransferase PbpC)
- pgpB (phosphatidylglycerophosphatase B)
- rodZ (cytoskeleton protein RodZ)
- yiaT (outer membrane protein YiaT)

Identifier: GO:0009273
Parent terms: is a cell wall biogenesis
Child terms with annotated genes: peptidoglycan biosynthetic process (45); Gram-negative-bacterium-type cell wall biogenesis (3)
